Relations of Homo sapiens KCND3 in MSigDB transcription factor motif sets, through Pathway Commons

KCND3 has its expression controlled by E2F1; ESRRA; MEF2A; MYOD1; PAX4; PAX8; RXRB; SP1; STAT5A; TCF3; TFDP1; ZBTB14; ZEB1.